Organism: Rattus norvegicus
Source: Gene Ontology annotations
Aspect: biological process
Evidence codes: IBA biological aspect of ancestor; IDA direct assay; IEA electronic annotation; ISO sequence orthology; ISS sequence or structural similarity

Genes annotated directly (10):
- Ghr: involved in, ISO
- Jak3 (Janus kinase 3): involved in, IBA
- Stat3 (signal transducer and activator of transcription 3): involved in, ISS; IBA; IEA; ISO
- Stat6 (signal transducer and activator of transcription 6): involved in, IBA
- Tyk2 (tyrosine kinase 2): involved in, IEA
- Stat5a (signal transducer and activator of transcription 5A): involved in, IBA; ISO
- Gh1 (growth hormone 1): involved in, ISO
- Stat5b (signal transducer and activator of transcription 5B): involved in, IBA; ISO
- Jak1 (Janus kinase 1): involved in, IEA
- Jak2 (Janus kinase 2): involved in, IDA PMID:11244571; ISS; IBA; IEA; 1 more

GO term: growth hormone receptor signaling pathway via JAK-STAT
The process in which STAT proteins (Signal Transducers and Activators of Transcription) are activated by members of the JAK (janus activated kinase) family of tyrosine kinases, following the binding of physiological ligands to the growth hormone receptor. Once activated, STATs dimerize and translocate to the nucleus and modulate the expression of target genes.
Identifier: GO:0060397
Synonyms: JAK-STAT cascade involved in growth hormone signalling pathway
Parent terms: is a growth hormone receptor signaling pathway
